# ulnar-mammary syndrome

Organism: Homo sapiens
Source: Rat Genome Database disease ontology annotations
Evidence codes: EXP inferred from experiment; IAGP association of genotype and phenotype; ISS sequence or structural similarity

A syndrome that is characterized by posterior limb deficiencies or duplications, apocrine/mammary gland hypoplasia and, or dysfunction, abnormal dentition, delayed puberty in males, and genital anomalies and that has material basis in heterozygous mutation in the TBX3 gene.

Genes annotated directly (1):
- TBX3 (T-box transcription factor 3): EXP from CTD PMID:9207801; IAGP from ClinVar; IAGP from OMIM; 6 more

Identifier: DOID:0060614
Synonyms: Pallister ulnar-mammary syndrome; Schinzel syndrome; ulnar-mammary syndrome of Pallister; UMS
Parent terms: is a autosomal dominant disease; is a syndrome; is a breast disease; is a Multiple Abnormalities
